glycosyltransferase activity
Candida parapsilosis CDC317, Gene Ontology annotations

Catalysis of the transfer of a glycosyl group from one compound (donor) to another (acceptor).

Identifier: GO:0016757
Synonyms: transferase activity, transferring glycosyl groups; transglycosidase activity; transglycosylase activity
Parent terms: is a transferase activity
Child terms with annotated genes: UDP-glycosyltransferase activity (5); hexosyltransferase activity (31); pentosyltransferase activity (6)
Aspect: molecular function
Evidence codes: IEA electronic annotation

Genes annotated directly: enables, IEA (21):
ALG1 ALG11 ALG2 ALG9 CPAR2_109160 CPAR2_502650 ECM39 HSX11 MNN1 MNN10 MNN11 MNN12 MNN15 MNN2 MNN23 MNN24 MNN26 MNT4 SMP3 SPT14 TRP4

Further genes annotated to more specific terms (36):
- APT1 (adenine phosphoribosyltransferase)
- GPH1 (glycogen phosphorylase)
- OCH1 (Och1p)
- BMT7 (Bmt7p)
- ALG8 (dolichyl-P-Glc:Glc1Man(9)GlcNAc(2)-PP-dolichol alpha-1,3-glucosyltransferase)
- PMT1 (dolichyl-phosphate-mannose-protein mannosyltransferase)
- PMT2 (dolichyl-phosphate-mannose-protein mannosyltransferase)
- CPAR2_400660 (glycosylphosphatidylinositol-alpha 1,4 mannosyltransferase I)
- UGT51C1 (Ugt51c1p)
- MNT2 (alpha-1,2-mannosyltransferase KRE2)
- BMT3 (Bmt3p)
- PMT4 (dolichyl-phosphate-mannose-protein mannosyltransferase)
- CPAR2_106990 (GPI-anchor transamidase)
- CPAR2_109880 (N-acetylglucosaminyldiphosphodolichol N-acetylglucosaminyltransferase catalytic subunit)
- MNT1 (alpha-1,2-mannosyltransferase KTR1)
- HPT1 (hypoxanthine phosphoribosyltransferase)
- GPI1 (phosphatidylinositol N-acetylglucosaminyltransferase)
- STT3 (dolichyl-diphosphooligosaccharide--protein glycosyltransferase subunit)
- CHS8 (Chs8p)
- CPAR2_601550 (beta-mannosyltransferase)
- ANP1 (Anp1p)
- BMT4 (Bmt4p)
- CPAR2_601090 (dolichyl-P-Man:Man(5)GlcNAc(2)-PP-dolichol alpha-1,3-mannosyltransferase)
- MNT3 (Mnt3p)
- FKS2
- PMT6 (dolichyl-phosphate-mannose-protein mannosyltransferase)
- CPAR2_203110 (glycosyltransferase family 15 protein)
- GSL1 (Gsl1p)
- CPAR2_403590 (glycosyltransferase family 15 protein)
- RIT1 (tRNA A64-2'-O-ribosylphosphate transferase)
- HIS7 (imidazoleglycerol-phosphate synthase)
- BMT8 (Bmt8p)
- MEU1 (S-methyl-5-thioadenosine phosphorylase)
- PMT5 (putative dolichyl-phosphate-mannose--protein mannosyltransferase)
- MNN9 (mannosyltransferase complex subunit)
- CPAR2_208360 (nicotinate-nucleotide diphosphorylase (carboxylating))
